Organism: Mus musculus
Source: Enrichr library miRTarBase 2017
Set type: experimentally supported targets of a microRNA
Resource: http://mirtarbase.mbc.nctu.edu.tw/

Genes (13):
- Ifnar1 (interferon (alpha and beta) receptor 1)
- Meis2 (Meis homeobox 2)
- Nup214 (nucleoporin 214)
- Armc2 (armadillo repeat containing 2)
- Col1a2 (collagen, type I, alpha 2)
- Msi2 (musashi RNA-binding protein 2)
- Il6 (interleukin 6)
- ZNF444
- Anapc2 (anaphase promoting complex subunit 2)
- Nf2 (neurofibromin 2)
- Gnl3l (guanine nucleotide binding protein nucleolar 3 like)
- Atp2b2 (ATPase, Ca++ transporting, plasma membrane 2)
- Fbxl14 (F-box and leucine-rich repeat protein 14)

Gene set: mmu-let-7i-5p
